Organism: Gallus gallus
Source: miEAA, miRBase Seed family mature

microRNAs (1):
- gga-miR-12271-5p

microRNA set: UCAUGCU
